Cowpox virus CPXV076 protein (gene: CPXV076 CDS)
Homo sapiens, Enrichr library Virus-Host PPI P-HIPSTer 2020

Set type: human proteins that interact, or are predicted to interact, with a virus or viral protein
Resource: http://phipster.org/

Genes (60):
- ALB (albumin)
- APP (amyloid beta precursor protein)
- ARF6 (ARF GTPase 6)
- ARFIP2 (ARF interacting protein 2)
- ARL1 (ARF like GTPase 1)
- ARL11 (ARF like GTPase 11)
- ARL13A (ARF like GTPase 13A)
- ARL2 (ARF like GTPase 2)
- ARL6 (ARF like GTPase 6)
- ATM (ATM serine/threonine kinase)
- ATP5F1B (ATP synthase F1 subunit beta)
- BAG3 (BAG cochaperone 3)
- CDK2 (cyclin dependent kinase 2)
- CTNNB1 (catenin beta 1)
- CUL3 (cullin 3)
- DST (dystonin)
- DYNC1H1 (dynein cytoplasmic 1 heavy chain 1)
- EEF2K (eukaryotic elongation factor 2 kinase)
- EP300 (EP300 lysine acetyltransferase)
- ESR1 (estrogen receptor 1)
- EZR (ezrin)
- FN1 (fibronectin 1)
- GAS7 (growth arrest specific 7)
- GFER (growth factor, augmenter of liver regeneration)
- GRB2 (growth factor receptor bound protein 2)
- GRK2 (G protein-coupled receptor kinase 2)
- HSPA4 (heat shock protein family A (Hsp70) member 4)
- HSPA5 (heat shock protein family A (Hsp70) member 5)
- MSN (moesin)
- MTSS1 (MTSS I-BAR domain containing 1)
- PALS1 (protein associated with LIN7 1, MAGUK p55 family member)
- PSMD1 (proteasome 26S subunit, non-ATPase 1)
- RAB5A (RAB5A, member RAS oncogene family)
- RAD23B (RAD23 nucleotide excision repair protein B)
- RPL13 (ribosomal protein L13)
- SFN (stratifin)
- SIN3A (SIN3 transcription regulator family member A)
- SRC (SRC proto-oncogene, non-receptor tyrosine kinase)
- ST13 (ST13 Hsp70 interacting protein)
- ST13P4 (ST13, Hsp70 interacting protein pseudogene 4)
- STAT1 (signal transducer and activator of transcription 1)
- STAT3 (signal transducer and activator of transcription 3)
- SUMO2 (small ubiquitin like modifier 2)
- TAF1 (TATA-box binding protein associated factor 1)
- TAP2 (transporter 2, ATP binding cassette subfamily B member)
- TNFRSF21 (TNF receptor superfamily member 21)
- TRIM28 (tripartite motif containing 28)
- TTC13 (tetratricopeptide repeat domain 13)
- TTC6 (tetratricopeptide repeat domain 6)
- UBC (ubiquitin C)
- UBD (ubiquitin like modifier D)
- UPK1A (uroplakin 1A)
- VARS1 (valyl-tRNA synthetase 1)
- XCR1 (X-C motif chemokine receptor 1)
- YWHAB (tyrosine 3-monooxygenase/tryptophan 5-monooxygenase activation protein beta)
- YWHAE (tyrosine 3-monooxygenase/tryptophan 5-monooxygenase activation protein epsilon)
- YWHAG (tyrosine 3-monooxygenase/tryptophan 5-monooxygenase activation protein gamma)
- YWHAH (tyrosine 3-monooxygenase/tryptophan 5-monooxygenase activation protein eta)
- YWHAQ (tyrosine 3-monooxygenase/tryptophan 5-monooxygenase activation protein theta)
- YWHAZ (tyrosine 3-monooxygenase/tryptophan 5-monooxygenase activation protein zeta)
